Organism: Homo sapiens
Source: TFLink, small- and large-scale evidence (part 3 of 5)

Targets, continued:
INTS7, INTS8, INTS9, INTU, INVS, IP6K1, IP6K2, IP6K3, IPCEF1, IPMK, IPO11, IPO13, IPO4, IPO5, IPO7, IPO8, IPO9, IPPK, IQANK1, IQCC, IQCE, IQCF1, IQCF6, IQCH, IQCJ,
IQCK, IQCN, IQGAP1, IQGAP2, IQGAP3, IQSEC1, IQSEC2, IQSEC3, IQUB, IRAG1, IRAG2, IRAK1, IRAK1BP1, IRAK2, IRAK3, IRAK4, IREB2, IRF1, IRF2, IRF2BP1, IRF2BP2, IRF2BPL, IRF3, IRF4, IRF5,
IRF6, IRF7, IRF8, IRGC, IRGM, IRGQ, IRS1, IRS2, IRS4, IRX1, IRX2, IRX2-DT, IRX3, IRX4, IRX5, IRX6, ISCA1, ISCA2, ISCU, ISG15, ISG20, ISG20L2, ISL2, ISLR2, ISM1,
ISM2, ISOC1, ISOC2, IST1, ISX, ISY1, ISYNA1, ITCH, ITFG1, ITFG2, ITGA1, ITGA10, ITGA11, ITGA2, ITGA2B, ITGA3, ITGA4, ITGA5, ITGA6, ITGA7, ITGA8, ITGA9, ITGAE, ITGAL, ITGAM,
ITGAV, ITGAX, ITGB1, ITGB1BP1, ITGB2, ITGB3, ITGB3BP, ITGB4, ITGB5, ITGB6, ITGB7, ITGB8, ITIH2, ITIH3, ITIH4, ITIH5, ITK, ITLN1, ITLN2, ITM2A, ITM2B, ITM2C, ITPA, ITPK1, ITPKA,
ITPKB, ITPKC, ITPR1, ITPR2, ITPR3, ITPRID1, ITPRID2, ITPRIP, ITPRIPL1, ITPRIPL2, ITSN1, ITSN2, IVD, IVNS1ABP, IWS1, IZUMO1, IZUMO1R, IZUMO2, IZUMO4, JADE1, JADE2, JADE3, JAG1, JAG2, JAGN1,
JAK1, JAK3, JAKMIP1, JAKMIP2, JAKMIP3, JAM2, JAM3, JAML, JARID2, JAZF1, JCAD, JDP2, JHY, JKAMP, JMJD1C, JMJD4, JMJD6, JMJD7, JMJD8, JMY, JOSD1, JOSD2, JPH1, JPH2, JPH3,
JPH4, JPT1, JPT2, JRK, JRKL, JSRP1, JTB, JUN, JUNB, JUND, JUP, KALRN, KANK1, KANK2, KANK3, KANK4, KANSL1, KANSL1L, KANSL2, KANSL3, KARS1, KASH5, KAT14, KAT2A, KAT2B,
KAT5, KAT6A, KAT6B, KAT7, KAT8, KATNA1, KATNAL1, KATNAL2, KATNB1, KATNBL1, KATNIP, KAZALD1, KAZN, KBTBD11, KBTBD12, KBTBD2, KBTBD3, KBTBD4, KBTBD6, KBTBD7, KCMF1, KCNA1, KCNA10, KCNA2, KCNA3,
KCNA4, KCNA6, KCNA7, KCNAB1, KCNAB2, KCNAB3, KCNB1, KCNB2, KCNC1, KCNC3, KCNC4, KCND1, KCND2, KCND3, KCNE1, KCNE2, KCNE3, KCNE4, KCNF1, KCNG1, KCNG2, KCNG3, KCNG4, KCNH1, KCNH2,
KCNH3, KCNH4, KCNH5, KCNH6, KCNH7, KCNH8, KCNIP1, KCNIP2, KCNIP3, KCNIP4, KCNJ1, KCNJ10, KCNJ11, KCNJ12, KCNJ14, KCNJ15, KCNJ2, KCNJ3, KCNJ4, KCNJ5, KCNJ5-AS1, KCNJ6, KCNJ8, KCNJ9, KCNK1,
KCNK10, KCNK12, KCNK13, KCNK15, KCNK16, KCNK17, KCNK18, KCNK2, KCNK3, KCNK4, KCNK5, KCNK7, KCNK9, KCNMA1, KCNMB1, KCNMB4, KCNN1, KCNN2, KCNN3, KCNN4, KCNQ1, KCNQ2, KCNQ3, KCNQ4, KCNQ5,
KCNS1, KCNS2, KCNS3, KCNT1, KCNT2, KCP, KCTD1, KCTD10, KCTD11, KCTD12, KCTD13, KCTD14, KCTD15, KCTD16, KCTD17, KCTD18, KCTD19, KCTD2, KCTD20, KCTD21, KCTD3, KCTD5, KCTD6, KCTD7, KCTD8,
KCTD9, KDELR1, KDELR2, KDELR3, KDF1, KDM1A, KDM1B, KDM2A, KDM2B, KDM3A, KDM3B, KDM4A, KDM4B, KDM4C, KDM4D, KDM5A, KDM5B, KDM5C, KDM6A, KDM6B, KDM7A, KDM8, KDR, KDSR, KEAP1,
KEL, KGD4, KHDC1, KHDC4, KHDRBS1, KHDRBS2, KHDRBS3, KHK, KHSRP, KIAA0040, KIAA0232, KIAA0319, KIAA0319L, KIAA0513, KIAA0586, KIAA0753, KIAA0825, KIAA0930, KIAA1143, KIAA1191, KIAA1217, KIAA1328, KIAA1549, KIAA1549L, KIAA1586,
KIAA1614, KIAA1671, KIAA1755, KIAA1958, KIAA2013, KICS2, KIDINS220, KIF11, KIF12, KIF13A, KIF13B, KIF14, KIF15, KIF16B, KIF17, KIF18A, KIF18B, KIF19, KIF1A, KIF1B, KIF1C, KIF20A, KIF20B, KIF21A, KIF21B,
KIF22, KIF25, KIF26A, KIF26B, KIF27, KIF2A, KIF2B, KIF2C, KIF3B, KIF3C, KIF4B, KIF5A, KIF5B, KIF5C, KIF6, KIF7, KIF9, KIFBP, KIFC1, KIFC2, KIFC3, KIN, KIR3DX1, KIRREL1, KIRREL2,
KIRREL3, KISS1, KISS1R, KIT, KIZ, KL, KLC1, KLC2, KLC3, KLC4, KLF1, KLF10, KLF11, KLF12, KLF13, KLF14, KLF15, KLF16, KLF2, KLF3, KLF4, KLF5, KLF6, KLF8, KLF9,
KLHDC1, KLHDC10, KLHDC2, KLHDC3, KLHDC4, KLHDC7A, KLHDC7B, KLHDC8A, KLHDC8B, KLHDC9, KLHL1, KLHL10, KLHL11, KLHL12, KLHL13, KLHL14, KLHL15, KLHL17, KLHL18, KLHL2, KLHL20, KLHL21, KLHL22, KLHL23, KLHL24,
KLHL25, KLHL26, KLHL27, KLHL28, KLHL29, KLHL3, KLHL30, KLHL32, KLHL33, KLHL35, KLHL36, KLHL38, KLHL4, KLHL40, KLHL42, KLHL5, KLHL6, KLHL7, KLHL8, KLHL9, KLK10, KLK11, KLK12, KLK13, KLK14,
KLK15, KLK2, KLK3, KLK4, KLK5, KLK6, KLK7, KLK8, KLK9, KLKB1, KLLN, KLRG1, KLRG2, KMT2A, KMT2B, KMT2C, KMT2D, KMT2E, KMT5A, KMT5B, KMT5C, KNCN, KNDC1, KNG1, KNL1,
KNOP1, KNSTRN, KNTC1, KPNA1, KPNA2, KPNA3, KPNA4, KPNA5, KPNA6, KPNA7, KPNB1, KPTN, KRABD1, KRABD2, KRABD3, KRABD4, KRABD5, KRAS, KRCC1, KREMEN1, KREMEN2, KRI1, KRIT1, KRR1, KRT10,
KRT10-AS1, KRT13, KRT15, KRT16, KRT17, KRT18, KRT19, KRT2, KRT23, KRT3, KRT32, KRT33A, KRT36, KRT7, KRT71, KRT75, KRT76, KRT77, KRT78, KRT79, KRT8, KRT80, KRT82, KRT83, KRT84,
KRT85, KRT86, KRT9, KRTAP10-10, KRTAP10-2, KRTAP10-4, KRTAP11-1, KRTAP13-2, KRTAP21-2, KRTAP21-3, KRTAP4-1, KRTAP5-5, KRTAP5-7, KRTCAP2, KRTCAP3, KRTDAP, KSR1, KSR2, KTI12, KTN1, KXD1, KY, KYAT1, KYAT3, KYNU,
L1CAM, L1TD1, L2HGDH, L3HYPDH, L3MBTL1, L3MBTL2, L3MBTL3, L3MBTL4, LACC1, LACRT, LACTB, LACTB2, LACTBL1, LAD1, LAG3, LAGE3, LAIR1, LAMA1, LAMA2, LAMA3, LAMA5, LAMB1, LAMB2, LAMB3, LAMC1,
LAMC2, LAMC3, LAMP1, LAMP2, LAMTOR1, LAMTOR2, LAMTOR3, LAMTOR5, LANCL1, LANCL2, LAP3, LAPTM4A, LAPTM4B, LAPTM5, LARGE1, LARGE2, LARP1, LARP1B, LARP4B, LARP6, LARP7, LARS1, LARS2, LAS1L, LASP1,
LASP1NB, LAT, LAT2, LATS1, LATS2, LAX1, LBH, LBHD1, LBHD2, LBP, LBR, LBX1, LBX2, LCA5, LCA5L, LCAT, LCE3D, LCK, LCLAT1, LCMT1, LCMT2, LCN1, LCN10, LCN12, LCN15,
LCN2, LCN6, LCN8, LCN9, LCNL1, LCOR, LCORL, LCP1, LCP2, LCT, LDAF1, LDAH, LDB1, LDB2, LDHA, LDHAL6A, LDHB, LDHC, LDHD, LDLR, LDLRAD1, LDLRAD2, LDLRAD3, LDLRAD4, LDLRAP1,
LEAP2, LECT2, LEF1, LEFTY1, LEKR1, LEMD1, LEMD2, LEMD3, LENEP, LENG1, LENG8, LEP, LEPR, LEPROT, LEPROTL1, LETM1, LETM2, LFNG, LGALS1, LGALS12, LGALS14, LGALS2, LGALS3, LGALS3BP, LGALS4,
LGALS8, LGALSL, LGI2, LGI3, LGI4, LGMN, LGR5, LGR6, LGSN, LHB, LHCGR, LHFPL2, LHFPL3, LHFPL4, LHFPL5, LHFPL6, LHFPL7, LHPP, LHX1, LHX2, LHX3, LHX4, LHX5, LHX6, LHX8,
LHX9, LIAS, LIAT1, LIF, LIFR, LIG1, LIG3, LIG4, LILRA2, LILRA4, LILRA6, LILRB1, LILRB3, LIM2, LIMA1, LIMCH1, LIMD1, LIMD2, LIMK1, LIMK2, LIMS1, LIMS2, LIN28A, LIN28B, LIN37,
LIN52, LIN54, LIN7B, LIN7C, LIN9, LINC02693, LINC02694, LINC02898, LINC02914, LINC03040, LINC03041, LINC03042, LINGO1, LINGO2, LINGO3, LINS1, LIPA, LIPC, LIPE, LIPG, LIPH, LIPT1, LIPT2, LITAF, LIX1L,
LKAAEAR1, LLGL1, LLGL2, LLPH, LMAN1, LMAN1L, LMAN2, LMAN2L, LMBR1, LMBR1L, LMBRD1, LMBRD2, LMCD1, LMF1, LMF2, LMLN, LMNA, LMNB1, LMNB2, LMNTD1, LMNTD2, LMO1, LMO2, LMO4, LMO7,
LMOD1, LMOD2, LMTK1, LMTK2, LMTK3, LMX1A, LMX1B, LNP1, LNPEP, LNPK, LNX2, LOC102724560, LOC102724594, LOC102724652, LOC400499, LOC402624, LOC441493, LOC730098, LONP1, LONP2, LONRF1, LONRF2, LONRF3, LOX, LOXHD1,
LOXL1, LOXL2, LOXL3, LOXL4, LPA, LPAR1, LPAR2, LPAR3, LPAR5, LPCAT1, LPCAT2, LPCAT3, LPCAT4, LPGAT1, LPIN1, LPIN2, LPIN3, LPL, LPO, LPP, LPXN, LRAT, LRATD1, LRATD2, LRBA,
LRCH1, LRCH2, LRCH3, LRCH4, LRCOL1, LRFN2, LRFN3, LRFN4, LRFN5, LRG1, LRGUK, LRIF1, LRIG1, LRIG2, LRIG3, LRIT2, LRMDA, LRP1, LRP10, LRP11, LRP12, LRP1B, LRP2, LRP2BP, LRP3,
LRP4, LRP5, LRP5L, LRP6, LRP8, LRPAP1, LRPPRC, LRR1, LRRC1, LRRC10, LRRC10B, LRRC14, LRRC14B, LRRC15, LRRC2, LRRC20, LRRC23, LRRC24, LRRC25, LRRC26, LRRC27, LRRC28, LRRC3, LRRC30, LRRC32,
LRRC36, LRRC37A3, LRRC37B, LRRC38, LRRC3B, LRRC3C, LRRC4, LRRC41, LRRC42, LRRC43, LRRC45, LRRC46, LRRC47, LRRC49, LRRC4B, LRRC4C, LRRC53, LRRC56, LRRC57, LRRC59, LRRC61, LRRC63, LRRC7, LRRC71, LRRC74A,
LRRC74B, LRRC75A, LRRC75B, LRRC8A, LRRC8B, LRRC8C, LRRC8D, LRRC8E, LRRCC1, LRRFIP1, LRRFIP2, LRRIQ3, LRRK1, LRRK2, LRRN1, LRRN2, LRRN3, LRRN4, LRRTM1, LRRTM4, LRSAM1, LRTM1, LRTM2, LRTOMT, LRWD1,
LSAMP, LSG1, LSM1, LSM10, LSM11, LSM12, LSM14A, LSM14B, LSM2, LSM3, LSM4, LSM5, LSM6, LSM7, LSM8, LSP1, LSR, LSS, LST1, LTA4H, LTAP1, LTB, LTBP1, LTBP2, LTBP3,
LTBP4, LTBR, LTC4S, LTK, LTN1, LTO1, LTV1, LUC7L, LUC7L2, LUC7L3, LURAP1, LUZP1, LUZP2, LUZP6, LXN, LY6D, LY6E, LY6G5B, LY6G5C, LY6G6C, LY6G6D, LY6G6E, LY6H, LY6K, LY6L,
LY75, LY86, LY9, LYAR, LYL1, LYN, LYNX1, LYPD1, LYPD3, LYPD5, LYPD6, LYPD6B, LYPLA1, LYPLA2, LYPLAL1, LYRM1, LYRM4, LYRM7, LYRM9, LYSET, LYSMD1, LYSMD2, LYSMD3, LYSMD4, LYST,
LYZL1, LYZL4, LZIC, LZTFL1, LZTR1, LZTS1, LZTS2, LZTS3, M1AP, M6PR, MAB21L3, MAB21L4, MACF1, MACIR, MACO1, MACROD1, MACROD2, MACROH2A1, MACROH2A2, MAD1L1, MAD2L1BP, MAD2L2, MADCAM1, MADD, MAEA,
MAEL, MAF, MAF1, MAFA, MAFB, MAFF, MAFG, MAFK, MAG, MAGEA1, MAGEA10, MAGEA11, MAGEA12, MAGEB1, MAGEB16, MAGEB18, MAGEB5, MAGEC1, MAGED1, MAGED2, MAGEF1, MAGEH1, MAGI1, MAGI2, MAGI3,
MAGIX, MAGOH, MAGOHB, MAGT1, MAIP1, MAK, MAK16, MAL, MALL, MALRD1, MALSU1, MALT1, MAMDC4, MAML1, MAML2, MAML3, MAMLD1, MAN1A1, MAN1A2, MAN1B1, MAN1C1, MAN2A1, MAN2A2, MAN2B1, MAN2B2,
MAN2C1, MANBA, MANBAL, MANEA, MANEAL, MANF, MANSC4, MAOA, MAOB, MAP10, MAP1A, MAP1B, MAP1LC3A, MAP1LC3B, MAP1LC3B2, MAP1S, MAP2, MAP2K1, MAP2K2, MAP2K3, MAP2K4, MAP2K5, MAP2K6, MAP2K7, MAP3K1,
MAP3K10, MAP3K11, MAP3K12, MAP3K14, MAP3K15, MAP3K2, MAP3K20, MAP3K21, MAP3K3, MAP3K4, MAP3K5, MAP3K6, MAP3K7, MAP3K7CL, MAP3K8, MAP3K9, MAP4, MAP4K1, MAP4K2, MAP4K3, MAP4K4, MAP4K5, MAP6, MAP6D1, MAP7,
MAP7D1, MAP7D2, MAP7D3, MAP9, MAPDA, MAPK1, MAPK10, MAPK11, MAPK12, MAPK13, MAPK14, MAPK15, MAPK1IP1L, MAPK3, MAPK4, MAPK6, MAPK7, MAPK8, MAPK8IP1, MAPK8IP2, MAPK8IP3, MAPK9, MAPKAP1, MAPKAPK2, MAPKAPK3,
MAPKAPK5, MAPKBP1, MAPRE1, MAPRE2, MAPRE3, MAPT, MARCHF10, MARCHF11, MARCHF2, MARCHF3, MARCHF4, MARCHF5, MARCHF6, MARCHF7, MARCHF8, MARCHF9, MARCKS, MARCKSL1, MARCO, MARF1, MARK1, MARK2, MARK3, MARK4, MARS1,
MARS2, MARVELD1, MARVELD2, MARVELD3, MAS1, MASP1, MASP2, MAST1, MAST2, MAST3, MAST4, MASTL, MAT1A, MAT2A, MAT2B, MATCAP1, MATCAP2, MATK, MATN1, MATN2, MATN4, MATR3, MAU2, MAVS, MAX,
MAZ, MB, MBD1, MBD2, MBD3, MBD3L1, MBD4, MBD5, MBD6, MBIP, MBL2, MBLAC1, MBLAC2, MBNL1, MBNL3, MBOAT1, MBOAT2, MBOAT7, MBP, MBTD1, MBTPS1, MBTPS2, MC2R, MC3R, MC5R,
MCAM, MCAT, MCC, MCCC1, MCCC2, MCEE, MCEMP1, MCF2, MCF2L, MCF2L2, MCFD2, MCHR1, MCHR2, MCIDAS, MCL1, MCM10, MCM2, MCM3, MCM3AP, MCM4, MCM5, MCM6, MCM7, MCM8, MCM9,
MCMBP, MCMDC2, MCOLN1, MCOLN2, MCOLN3, MCPH1, MCRIP1, MCRIP2, MCRS1, MCTP1, MCTP2, MCTS1, MCU, MCUR1, MDC1, MDFI, MDFIC, MDGA1, MDGA2, MDH1, MDH1B, MDH2, MDK, MDM2, MDM4,
MDN1, MDP1, MDS2, ME1, ME2, ME3, MEA1, MEAF6, MEAK7, MECOM, MECP2, MECR, MED1, MED10, MED11, MED12, MED12L, MED13, MED13L, MED14, MED15, MED16, MED18, MED19, MED20,
MED21, MED22, MED23, MED24, MED25, MED26, MED27, MED28, MED29, MED30, MED31, MED4, MED6, MED7, MED8, MED9, MEDAG, MEF2A, MEF2B, MEF2C, MEF2D, MEGF11, MEGF6, MEGF8, MEGF9,
MEIG1, MEIOB, MEIOC, MEIS1, MEIS2, MEIS3, MELK, MELTF, MEMO1, MEN1, MEOX1, MEOX2, MEPCE, MERTK, MESD, MESP2, MEST, MET, METAP1, METAP1D, METAP2, METRN, METRNL, METTL1, METTL13,
METTL14, METTL15, METTL16, METTL17, METTL18, METTL21A, METTL22, METTL23, METTL25, METTL25B, METTL26, METTL27, METTL2B, METTL3, METTL4, METTL5, METTL6, METTL8, METTL9, MEX3A, MEX3B, MEX3C, MEX3D, MFAP1, MFAP2,
MFAP3, MFAP3L, MFAP4, MFF, MFGE8, MFHAS1, MFN1, MFN2, MFNG, MFRP, MFSD1, MFSD11, MFSD12, MFSD2A, MFSD2B, MFSD6, MFSD6L, MFSD8, MGAT1, MGAT2, MGAT3, MGAT4A, MGAT4B, MGAT4C, MGAT5,
MGAT5B, MGLL, MGME1, MGMT, MGRN1, MGST1, MGST3, MIA2, MIA3, MIB1, MIB2, MICAL1, MICAL2, MICAL3, MICALL1, MICALL2, MICB, MICOS10, MICOS10-NBL1, MICOS13, MICU1, MICU2, MICU3, MID1IP1, MID2,
MIDEAS, MIDN, MIEF1, MIEF2, MIEN1, MIER1, MIER2, MIER3, MIF, MIF4GD, MIGA1, MIGA2, MIIP, MILR1, MIMS1, MIMS2, MINAR1, MINDY1, MINDY2, MINDY3, MINDY4, MINK1, MINPP1, MIOS, MIOX,
MIP, MIPEP, MIPOL1, MIR1915HG, MIR9-1HG, MIS12, MIS18A, MIS18BP1, MISFA, MISO1, MISP, MISP3, MITD1, MITF, MIX23, MKI67, MKKS, MKLN1, MKNK1, MKNK2, MKRN1, MKRN2, MKRN3, MKS1, MKX,
MLC1, MLEC, MLF1, MLF2, MLH1, MLH3, MLKL, MLLT1, MLLT10, MLLT11, MLLT6, MLN, MLNR, MLPH, MLST8, MLX, MLXIP, MLXIPL, MLYCD, MMAA, MMAB, MMACHC, MMADHC, MMD, MMEL1,
MMGT1, MMP11, MMP14, MMP15, MMP16, MMP17, MMP2, MMP23B, MMP24, MMP24OS, MMP25, MMP27, MMP28, MMP8, MMP9, MMRN2, MMS19, MMS22L, MMUT, MN1, MNAT1, MND1, MNDA, MNMIP1, MNT,
MNX1, MOAP1, MOB1A, MOB1B, MOB2, MOB3A, MOB3B, MOB3C, MOB4, MOCOS, MOCS1, MOCS2, MOCS3, MOGAT1, MOGAT3, MOGS, MOK, MON1A, MON1B, MON2, MORC1, MORC2, MORC3, MORC4, MORF4L1,
MORF4L2, MORN1, MORN2, MORN3, MORN4, MORN5, MOSMO, MOSPD1, MOSPD2, MOSPD3, MOV10, MOV10L1, MOXD1, MPC1, MPC2, MPDU1, MPDZ, MPG, MPHOSPH10, MPHOSPH6, MPHOSPH8, MPHOSPH9, MPI, MPL, MPLKIP,
MPND, MPO, MPP1, MPP2, MPP3, MPPE1, MPPED1, MPPED2, MPRIP, MPST, MPV17, MPV17L2, MPZ, MPZL2, MR1, MRAP2, MRAS, MRC2, MRE11, MRFAP1, MRFAP1L1, MRGBP, MRGPRE, MRGPRF, MRGPRG,
MRGPRX1, MRGPRX2, MRGPRX4, MRI1, MRM1, MRM2, MRM3, MRNIP, MROH1, MROH2A, MROH2B, MROH5, MROH6, MROH7, MROH8, MROH9, MRPL1, MRPL10, MRPL11, MRPL12, MRPL13, MRPL14, MRPL15, MRPL16, MRPL17,
MRPL18, MRPL2, MRPL20, MRPL21, MRPL22, MRPL23, MRPL24, MRPL27, MRPL28, MRPL3, MRPL30, MRPL32, MRPL33, MRPL34, MRPL35, MRPL36, MRPL37, MRPL38, MRPL39, MRPL4, MRPL40, MRPL41, MRPL43, MRPL44, MRPL45,
MRPL46, MRPL47, MRPL49, MRPL50, MRPL51, MRPL52, MRPL53, MRPL54, MRPL55, MRPL57, MRPL58, MRPL9, MRPS10, MRPS11, MRPS12, MRPS14, MRPS15, MRPS16, MRPS17, MRPS18A, MRPS18B, MRPS18C, MRPS2, MRPS21, MRPS22,
MRPS23, MRPS24, MRPS25, MRPS26, MRPS27, MRPS28, MRPS30, MRPS31, MRPS33, MRPS34, MRPS35, MRPS5, MRPS6, MRPS7, MRPS9, MRRF, MRS2, MRTFA, MRTFB, MRTO4, MS4A13, MS4A14, MS4A15, MS4A18, MS4A3,
MS4A7, MSANTD1, MSANTD2, MSANTD3, MSANTD4, MSC, MSH2, MSH3, MSH4, MSH5, MSH6, MSI1, MSI2, MSL1, MSL2, MSL3, MSLN, MSLNL, MSMO1, MSMP, MSN, MSR1, MSRA, MSRB1, MSRB2,
MSRB3, MST1, MST1R, MSTO1, MSX1, MSX2, MT1B, MT1E, MT1H, MT1X, MT2A, MT3, MT4, MTA1, MTA2, MTA3, MTAP, MTARC1, MTARC2, MTBP, MTCH1, MTCH2, MTCL1, MTCL2, MTCP1,
MTDH, MTERF1, MTERF2, MTERF3, MTERF4, MTF1, MTF2, MTFMT, MTFP1, MTFR1, MTFR1L, MTFR2, MTG1, MTG2, MTHFD1, MTHFD1L, MTHFD2, MTHFD2L, MTHFR, MTHFS, MTHFSD, MTIF2, MTIF3, MTLN, MTM1,
MTMR1, MTMR10, MTMR11, MTMR12, MTMR14, MTMR2, MTMR3, MTMR4, MTMR7, MTMR8, MTMR9, MTNAP1, MTNR1A, MTNR1B, MTO1, MTOR, MTPAP, MTPN, MTR, MTRES1, MTREX, MTRF1, MTRF1L, MTRFR, MTRNR2L1,
MTRNR2L7, MTRR, MTSS1, MTSS2, MTTP, MTURN, MTUS1, MTUS2, MTX1, MTX2, MTX3, MUC1, MUC12, MUC16, MUC17, MUC2, MUC3A, MUC4, MUC5AC, MUC5B, MUC6, MUCL3, MUL1, MUS81, MUTYH,
MVB12A, MVB12B, MVD, MVK, MVP, MX1, MX2, MXD1, MXD3, MXD4, MXI1, MXRA5, MXRA7, MXRA8, MYADM, MYB, MYBBP1A, MYBL1, MYBL2, MYBPC2, MYBPC3, MYBPH, MYBPHL, MYC, MYCBP,
MYCBP2, MYCBPAP, MYCN, MYD88, MYDGF, MYEF2, MYEOV, MYG1, MYH10, MYH11, MYH14, MYH7B, MYH9, MYL10, MYL11, MYL12A, MYL12B, MYL2, MYL3, MYL4, MYL5, MYL6, MYL6B, MYL7, MYL9,
MYLIP, MYLK, MYLK2, MYLK3, MYLK4, MYMK, MYNN, MYO10, MYO15A, MYO15B, MYO16, MYO18A, MYO18B, MYO19, MYO1B, MYO1C, MYO1D, MYO1E, MYO1F, MYO1G, MYO3A, MYO3B, MYO5A, MYO5B, MYO6,
MYO7A, MYO7B, MYO9A, MYO9B, MYOC, MYOD1, MYOF, MYOM1, MYOM2, MYOM3, MYORG, MYOZ3, MYPN, MYPOP, MYRF, MYRIP, MYSM1, MYT1, MYT1L, MYZAP, MZB1, MZF1, MZT1, MZT2A, MZT2B,
N4BP1, N4BP2, N4BP2L1, N4BP2L2, N4BP3, NAA10, NAA11, NAA15, NAA16, NAA20, NAA35, NAA38, NAA40, NAA50, NAA60, NAA80, NAAA, NAALADL1, NAALADL2, NAB1, NAB2, NABP1, NABP2, NACA, NACAD,
NACC1, NACC2, NADK, NADK2, NADSYN1, NAE1, NAF1, NAGA, NAGK, NAGLU, NAGPA, NAGS, NAIF1, NALCN, NALF1, NALF2, NAMPT, NANOS1, NANOS3, NANS, NAP1L1, NAP1L4, NAP1L5, NAPA, NAPB,
NAPEPLD, NAPG, NAPRT, NAPSA, NARF, NARS1, NARS2, NASP, NAT1, NAT10, NAT14, NAT16, NAT9, NAV1, NAV2, NAV3, NAXD, NAXE, NBAS, NBDY, NBEAL1, NBEAL2, NBL1, NBN, NBPF1,
NBPF11, NBPF12, NBPF19, NBPF3, NBPF6, NBR1, NCALD, NCAM1, NCAM2, NCAN, NCAPD2, NCAPD3, NCAPG, NCAPG2, NCAPH, NCAPH2, NCBP1, NCBP2, NCBP2AS2, NCBP2L, NCBP3, NCDN, NCEH1, NCF2, NCF4,
NCK1, NCK2, NCKAP1, NCKAP1L, NCKAP5, NCKAP5L, NCKIPSD, NCLN, NCMAP, NCOA1, NCOA2, NCOA3, NCOA4, NCOA5, NCOA6, NCOA7, NCOR1, NCOR2, NCR2, NCR3, NCR3LG1, NCS1, NCSTN, NDC1, NDC80,
NDE1, NDEL1, NDFIP2, NDOR1, NDRG1, NDRG2, NDRG3, NDRG4, NDST1, NDST2, NDST3, NDST4, NDUFA10, NDUFA11, NDUFA12, NDUFA13, NDUFA2, NDUFA3, NDUFA5, NDUFA6, NDUFA7, NDUFA8, NDUFA9, NDUFAB1, NDUFAF1,
NDUFAF2, NDUFAF3, NDUFAF4, NDUFAF5, NDUFAF6, NDUFAF7, NDUFAF8, NDUFB1, NDUFB10, NDUFB11, NDUFB2, NDUFB3, NDUFB4, NDUFB5, NDUFB6, NDUFB7, NDUFB9, NDUFC1, NDUFC2, NDUFC2-KCTD14, NDUFS1, NDUFS2, NDUFS3, NDUFS4, NDUFS6,
NDUFS7, NDUFS8, NDUFV1, NDUFV2, NDUFV3, NEB, NEBL, NECAB2, NECAB3, NECAP1, NECAP2, NECTIN1, NECTIN2, NECTIN3, NECTIN4, NEDD1, NEDD4, NEDD4L, NEDD8, NEDD8-MDP1, NEDD9, NEFH, NEGR1, NEIL1, NEIL2,
NEIL3, NEK1, NEK10, NEK11, NEK2, NEK4, NEK5, NEK6, NEK7, NEK8, NEK9, NELFA, NELFB, NELFCD, NELFE, NELL1, NELL2, NEMP1, NEMP2, NENF, NEO1, NES, NET1, NETO1, NETO2,
NEU1, NEU2, NEU3, NEU4, NEURL1, NEURL1B, NEURL2, NEURL4, NEUROD1, NEUROD2, NEUROD4, NEUROD6, NEUROG1, NEUROG2, NEUROG3, NEXN, NF1, NF2, NFAM1, NFASC, NFAT5, NFATC1, NFATC2, NFATC2IP, NFATC3,
NFATC4, NFE2, NFE2L1, NFE2L2, NFE2L3, NFIA, NFIB, NFIC, NFIL3, NFIX, NFKB1, NFKB2, NFKBIA, NFKBIB, NFKBID, NFKBIE, NFKBIL1, NFKBIZ, NFRKB, NFS1, NFX1, NFXL1, NFYA, NFYB, NFYC,
NGEF, NGF, NGFR, NGLY1, NGRN, NHEJ1, NHERF1, NHERF2, NHERF4, NHLH1, NHLH2, NHLRC1, NHLRC2, NHLRC3, NHLRC4, NHP2, NHS, NHSL1, NHSL2, NHSL3, NIBAN1, NIBAN2, NIBAN3, NICN1, NICOL1,
NID1, NIF3L1, NIFK, NIN, NINJ1, NINJ2, NINL, NIP7, NIPA1, NIPA2, NIPAL1, NIPAL2, NIPAL3, NIPAL4, NIPBL, NIPSNAP1, NIPSNAP2, NIPSNAP3B, NISCH, NIT1, NIT2, NKAIN1, NKAIN2, NKAIN3, NKAIN4,
NKAP, NKAPD1, NKAPL, NKD1, NKD2, NKG7, NKIRAS1, NKIRAS2, NKPD1, NKRF, NKTR, NKX1-1, NKX2-1, NKX2-2, NKX2-3, NKX2-5, NKX2-6, NKX2-8, NKX3-2, NKX6-1, NKX6-2, NKX6-3, NLE1, NLGN1, NLGN2,
NLGN3, NLGN4X, NLK, NLN, NLRC3, NLRC5, NLRP1, NLRP11, NLRP12, NLRP14, NLRP2, NLRP3, NLRP4, NLRP6, NLRP7, NLRP9, NLRX1, NMB, NMD3, NME1, NME2, NME3, NME4, NME6, NME7,
NME9, NMI, NMNAT1, NMNAT2, NMNAT3, NMRAL1, NMRK1, NMRK2, NMT1, NMT2, NMU, NMUR1, NMUR2, NNMT, NNT, NOA1, NOAZFP, NOB1, NOC2L, NOC3L, NOC4L, NOCT, NOD1, NOD2, NODAL,
NOG, NOL10, NOL11, NOL12, NOL3, NOL4, NOL4L, NOL6, NOL7, NOL8, NOL9, NOLC1, NOM1, NONO, NOP10, NOP14, NOP16, NOP2, NOP53, NOP56, NOP58, NOP9, NOPCHAP1, NOS1, NOS1AP,
NOS2, NOS3, NOSIP, NOTCH1, NOTCH2, NOTCH2NLA, NOTCH3, NOTCH4, NOTUM, NOVA1, NOVA2, NOX4, NOX5, NOXA1, NOXO1, NPAP1, NPAS1, NPAS2, NPAS3, NPAS4, NPAT, NPB, NPBWR1, NPBWR2, NPC1,
NPC1L1, NPC2, NPDC1, NPEPL1, NPEPPS, NPFF, NPFFR2, NPHP1, NPHP3, NPHP4, NPHS1, NPIPA1, NPIPB15, NPIPB2, NPL, NPLOC4, NPM1, NPM2, NPM3, NPPB, NPPC, NPR1, NPR2, NPR3, NPRL2,
NPRL3, NPS, NPSR1, NPTN, NPTX1, NPTX2, NPTXR, NPW, NPY4R, NQO1, NQO2, NR0B2, NR1D1, NR1D2, NR1H2, NR1H3, NR1H4, NR1I3, NR2C1, NR2C2, NR2C2AP, NR2E1, NR2F1, NR2F2, NR2F6,
NR3C1, NR3C2, NR4A1, NR4A2, NR4A3, NR5A1, NR5A2, NR6A1, NRAP, NRARP, NRAS, NRBF2, NRBP1, NRBP2, NRCAM, NRDC, NREP, NRF1, NRG1, NRG2, NRG3, NRG4, NRGN, NRIP1, NRIP2,
NRIP3, NRL, NRM, NRN1, NRP1, NRP2, NRROS, NRSN2, NRTN, NRXN1, NRXN2, NRXN3, NSA2, NSD1, NSD2, NSD3, NSDHL, NSFL1C, NSG1, NSG2, NSL1, NSMAF, NSMCE1, NSMCE2, NSMCE3,
NSMCE4A, NSMF, NSRP1, NSUN2, NSUN3, NSUN4, NSUN5, NSUN6, NSUN7, NT5C, NT5C1A, NT5C1B, NT5C2, NT5C3A, NT5C3B, NT5DC2, NT5DC3, NT5DC4, NT5E, NT5M, NTAN1, NTAQ1, NTF3, NTF4, NTHL1,
NTM, NTMT1, NTMT2, NTN1, NTN3, NTN4, NTN5, NTNG1, NTNG2, NTPCR, NTRK1, NTRK2, NTRK3, NTSR1, NUAK1, NUAK2, NUB1, NUBP1, NUBP2, NUBPL, NUCB1, NUCB2, NUCKS1, NUCLEOLIN, NUDCD1,
NUDCD2, NUDCD3, NUDT1, NUDT11, NUDT12, NUDT14, NUDT15, NUDT16L1, NUDT17, NUDT18, NUDT19, NUDT2, NUDT21, NUDT22, NUDT3, NUDT4, NUDT4B, NUDT5, NUDT6, NUDT7, NUDT8, NUDT9, NUF2, NUFIP1, NUFIP2,
NUMA1, NUMB, NUMBL, NUP107, NUP133, NUP153, NUP155, NUP160, NUP188, NUP205, NUP210, NUP214, NUP35, NUP37, NUP43, NUP50, NUP54, NUP58, NUP62, NUP62CL, NUP85, NUP88, NUP93, NUP98, NUPR1,
NUS1, NUSAP1, NUTF2, NUTM1, NVL, NWD2, NXF1, NXN, NXNL1, NXNL2, NXPE1, NXPE2, NXPE3, NXPH1, NXPH3, NXPH4, NXT1, NYAP1, NYAP2, NYNRIN, OAF, OARD1, OAS1, OAS2, OAS3,
OASL, OAZ1, OAZ2, OAZ3, OBI1, OBP2A, OBP2B, OBSCN, OBSCN-AS1, OBSL1, OC90, OCA2, OCC1, OCEL1, OCIAD1, OCIAD2, OCLN, OCRL, ODAD1, ODAD2, ODAD3, ODAD4, ODC1, ODF2, ODF2L,
ODR4, OFD1, OGA, OGDH, OGDHL, OGFOD1, OGFOD2, OGFOD3, OGFR, OGFRL1, OGG1, OGT, OIP5, OLA1, OLFM1, OLFM2, OLFM3, OLFM4, OLFML2A, OLFML2B, OLFML3, OLIG1, OLIG2, OLIG3, OMA1,
ONECUT1, ONECUT2, ONECUT3, OOEP, OOSP2, OPA1, OPA3, OPCML, OPHN1, OPLAH, OPN3, OPN4, OPN5, OPRD1, OPRK1, OPRL1, OPRM1, OPTC, OPTN, OR10AG1, OR10D3, OR10G7, OR10H1, OR10H4, OR10H5,
OR10Q1, OR11A1, OR12D3, OR13C8, OR13C9, OR13J1, OR1L4, OR2AJ1, OR2AT4, OR2B6, OR2L13, OR2S2, OR2T1, OR2V1, OR2W3, OR4D1, OR4E2, OR4K2, OR4N4, OR51B5, OR51S1, OR5H15, OR5V1, OR6S1, OR6V1,
OR6X1, OR7G1, OR8A1, OR8B12, OR8K5, OR9G4, ORAI1, ORAI2, ORAI3, ORC1, ORC2, ORC4, ORC5, ORC6, ORM1, ORMDL1, ORMDL2, ORMDL3, OS9, OSBP, OSBP2, OSBPL10, OSBPL11, OSBPL1A, OSBPL2,
OSBPL3, OSBPL5, OSBPL6, OSBPL7, OSBPL8, OSBPL9, OSCAR, OSER1, OSGEP, OSGIN1, OSGIN2, OSM, OSMR, OSR1, OSR2, OST4, OSTC, OSTF1, OSTM1, OTC, OTOF, OTOG, OTOP1, OTOP2, OTOP3,
OTOS, OTP, OTUB1, OTUB2, OTUD1, OTUD3, OTUD4, OTUD5, OTUD6A, OTUD7A, OTUD7B, OTULIN, OTULINL, OTX1, OVCA2, OVGP1, OVOL1, OVOL2, OXA1L, OXCT1, OXER1, OXGR1, OXLD1, OXNAD1, OXR1,
OXSM, OXSR1, OXTR, P2RX1, P2RX3, P2RX4, P2RX5, P2RX6, P2RX7, P2RY11, P2RY2, P2RY6, P2RY8, P3H1, P3H3, P3H4, P4HA1, P4HA2, P4HA3, P4HB, P4HTM, PA2G4, PAAF1, PAAT, PABIR1,
PABIR2, PABIR3, PABPC1, PABPC1L, PABPC4, PABPN1L, PACC1, PACRG, PACRGL, PACS1, PACS2, PACSIN1, PACSIN2, PACSIN3, PADI1, PADI2, PADI3, PADI4, PAEP, PAF1, PAFAH1B1, PAFAH1B2, PAFAH1B3, PAFAH2, PAG1,
PAGE3, PAGR1, PAH, PAICS, PAIP1, PAIP2, PAIP2B, PAK1, PAK1IP1, PAK2, PAK3, PAK4, PAK5, PAK6, PALB2, PALD1, PALLD, PALM, PALM2AKAP2, PALM3, PALMD, PALS1, PALS2, PAM, PAM16,
PAN2, PAN3, PANK1, PANK2, PANK3, PANK4, PANO1, PANX1, PANX2, PANX3, PAOX, PAPOLA, PAPOLB, PAPOLG, PAPPA, PAPPA2, PAPSS1, PAPSS2, PAQR3, PAQR4, PAQR5, PAQR6, PAQR7, PAQR8, PAQR9,
PARD3, PARD3B, PARD6A, PARD6B, PARD6G, PARG, PARK7, PARL, PARM1, PARN, PARP1, PARP10, PARP11, PARP12, PARP14, PARP16, PARP2, PARP3, PARP4, PARP6, PARP8, PARP9, PARPBP, PARS2, PARVA,
PARVB, PARVG, PASD1, PASK, PATE1, PATE2, PATE3, PATE4, PATJ, PATL1, PATL2, PATZ1, PAWR, PAX1, PAX2, PAX3, PAX4, PAX5, PAX6, PAX7, PAX8, PAX9, PAXBP1, PAXIP1, PAXX,
PBDC1, PBK, PBRM1, PBX1, PBX2, PBX3, PBX4, PBXIP1, PC, PCBD1, PCBD2, PCBP1, PCBP2, PCBP3, PCBP4, PCCA, PCCB, PCDH1, PCDH10, PCDH15, PCDH18, PCDH19, PCDH7, PCDH8, PCDH9,
PCDHA1, PCDHA10, PCDHAC1, PCDHB16, PCDHGA11, PCDHGC3, PCDHGC5, PCED1A, PCED1B, PCF11, PCGF1, PCGF2, PCGF3, PCGF5, PCGF6, PCID2, PCIF1, PCK1, PCK2, PCLAF, PCLO, PCM1, PCMT1, PCMTD1, PCMTD2,
PCNA, PCNP, PCNT, PCNX1, PCNX2, PCNX3, PCNX4, PCOLCE, PCOLCE2, PCP2, PCP4, PCP4L1, PCSK1, PCSK2, PCSK4, PCSK5, PCSK6, PCSK7, PCSK9, PCTP, PCYOX1, PCYOX1L, PCYT1A, PCYT2, PDAP1,
PDCD1, PDCD10, PDCD11, PDCD2, PDCD2L, PDCD4, PDCD5, PDCD6, PDCD6IP, PDCD7, PDCL3, PDE10A, PDE11A, PDE12, PDE1A, PDE1B, PDE1C, PDE2A, PDE3A, PDE3B, PDE4A, PDE4B, PDE4C, PDE4D, PDE4DIP,
PDE5A, PDE6B, PDE6D, PDE6G, PDE7A, PDE7B, PDE8A, PDE8B, PDE9A, PDF, PDGFA, PDGFB, PDGFC, PDGFD, PDGFRA, PDGFRB, PDHA1, PDHB, PDHX, PDIA2, PDIA3, PDIA4, PDIA5, PDIA6, PDIK1L,
PDILT, PDK1, PDK2, PDK3, PDK4, PDLIM1, PDLIM2, PDLIM3, PDLIM4, PDLIM5, PDLIM7, PDP1, PDP2, PDPK1, PDPN, PDPR, PDRG1, PDS5A, PDS5B, PDSS1, PDSS2, PDXDC1, PDXK, PDXP, PDYN,
PDZD2, PDZD4, PDZD7, PDZD8, PDZD9, PDZK1, PDZK1IP1, PDZRN3, PDZRN4, PEA15, PEAK1, PEAK3, PEAR1, PEBP1, PEBP4, PECAM1, PEDS1, PEDS1-UBE2V1, PEF1, PEG10, PEG3, PELI1, PELI2, PELI3, PELO,
PELP1, PEMT, PEPD, PER1, PER2, PER3, PERM1, PERP, PES1, PET117, PEX1, PEX10, PEX11A, PEX11B, PEX11G, PEX12, PEX13, PEX14, PEX16, PEX19, PEX2, PEX26, PEX3, PEX39, PEX5

Transcription factor: EGR1 (early growth response 1)
